# multinuclear osteoclast differentiation

Organism: Xenopus tropicalis
Source: Gene Ontology annotations
Aspect: biological process
Evidence codes: IBA biological aspect of ancestor

The process in which a relatively unspecialized monocyte acquires the specialized features of a multinuclear osteoclast. An osteoclast is a specialized phagocytic cell associated with the absorption and removal of the mineralized matrix of bone tissue.

Genes annotated directly (1):
- tnfrsf11a (tumor necrosis factor receptor superfamily member 11a): involved in, IBA

Further genes annotated to more specific terms (1):
tcta

Identifier: GO:0072674
Parent terms: is a osteoclast differentiation
Child terms with annotated genes: osteoclast fusion (1)
